# Foxj2 (forkhead box J2)

Organism: Mus musculus
Source: DoRothEA
Confidence scale: A (highest, curated) to E (lowest, predicted from motifs or co-expression)

Confidence C, positive mode of regulation (35):
- Antxr2 (anthrax toxin receptor 2)
- Arid4a (AT-rich interaction domain 4A)
- Azi2 (5-azacytidine induced gene 2)
- Bfsp1 (beaded filament structural protein 1, in lens-CP94)
- Cc2d2a (coiled-coil and C2 domain containing 2A)
- Cfap69 (cilia and flagella associated protein 69)
- Crb1 (crumbs family member 1, photoreceptor morphogenesis associated)
- Cwc27 (CWC27 spliceosome-associated protein)
- Dnajc16 (DnaJ heat shock protein family (Hsp40) member C16)
- Ermn (ermin, ERM-like protein)
- Fam13a (family with sequence similarity 13, member A)
- Fam81b (family with sequence similarity 81, member B)
- Fhl1 (four and a half LIM domains 1)
- Hbp1 (high mobility group box transcription factor 1)
- Hibadh (3-hydroxyisobutyrate dehydrogenase)
- Jak1 (Janus kinase 1)
- Lrba (LPS-responsive beige-like anchor)
- Mak (male germ cell-associated kinase)
- Osr2 (odd-skipped related 2)
- Otud5 (OTU domain containing 5)
- Pcgf5 (polycomb group ring finger 5)
- Per1 (period circadian clock 1)
- Pik3ca (phosphatidylinositol-4,5-bisphosphate 3-kinase catalytic subunit alpha)
- Prpf8 (pre-mRNA processing factor 8)
- Qtrt2 (queuine tRNA-ribosyltransferase accessory subunit 2)
- Rhobtb1 (Rho-related BTB domain containing 1)
- Samsn1 (SAM domain, SH3 domain and nuclear localization signals, 1)
- Selenop (selenoprotein P)
- Stag2 (STAG2 cohesin complex component)
- Sun1 (Sad1 and UNC84 domain containing 1)
- Tnrc18 (trinucleotide repeat containing 18)
- Tnxb (tenascin XB)
- Tra2a (transformer 2 alpha)
- Wee1 (WEE 1 homolog 1 (S. pombe))
- Zbtb20 (zinc finger and BTB domain containing 20)
